Phenotype: protein localization to nucleus
Species: Danio rerio
Database: ZFIN single-gene phenotypes, by affected structure or process
Description: A process in which a protein transports or maintains the localization of another protein to the nucleus.
Identifier: GO:0034504
Synonyms: protein localisation to nucleus; protein localization in cell nucleus; protein localization in nucleus
Parent terms: is a protein localization to organelle
Child terms with annotated genes: protein localization to nucleoplasm (1)
Aspect: biological process

Genes whose perturbation gives this phenotype (1):
- prickle1b (prickle homolog 1b): (process quality) ch100Tg + MO1-prickle1b + MO2-prickle1b ZDB-PUB-110518-43

Further genes annotated to more specific terms (1):
uspl1
